# DIHYDRALAZINE

Organism: Homo sapiens
Source: DSigDB
Evidence: PubChem bioassay activity

Targets (2):
- AHR (aryl hydrocarbon receptor): Potency 29.8493 uM
- EHMT2 (euchromatic histone lysine methyltransferase 2): Potency 25.1189 uM
